# STAT3_MCF 10A_hg19_3

Organism: Homo sapiens
Source: Harmonizome dataset ENCODE Transcription Factor Binding Site Profiles
Set type: transcription factor binding site profile
Association: gene-transcription factor binding site profile associations by binding of transcription factor near transcription start site of gene in cell line
Measurement: transcription factor DNA-binding by ChIP-seq

Genes (2164):
ACOT7, CDKN1B, CENPU, ANKRD53, ALG10B, ATF6B, CD46, SNHG32, CAND1, DCUN1D4, ACVR2B, SLIRP-OT1, DDX3X, ARHGEF16, AZI2, CLCN6, CXCL11, CCDC77, ACTR3C, CCDC122, CASP7, CYP27B1, ANKRD30BL, LINC02817, ASB3,
CRB3, CDC25B, CD248, CD3D, DEPP1, ANKRD17, BCAR1, AIM2, ARMC5, DBR1, CD68, ATG16L1, CLDN16, CEBPG, KYAT1, BCAS2, COQ4, ATP9A, DHRS7B, ACTR10, CHAC1, CDK16, C1GALT1, CHPF, ARNT,
ATF7, CPSF7, DDX12P, AASS, CCL26, CLN3, CDCA4, ARHGAP11A, C17orf75, CCDC70, COL12A1, ARSK, CFAP58, CRH, ABHD8, CSNK1G3, ADGRF4, ZNG1E, ADIRF, C2orf76, BBC3, ADCY9, SPINDOC, CTCF, ASPA,
AP1M1, BRCA2, B4GALT4, CCDC159, AP2A2, ACOT13, DDX42, DEPDC5, CD300LD, AGFG1, COBLL1, ANKRD18A, CRY2, CCDC121, ABL2, ANKRD10, ADIPOR1, CLEC14A, BKGD, COA4, CHI3L2, LINC02897, CLU, CSNK1G1, CC2D2B,
DDX41, CD109, DIPK2A, COPS4, DHRS13, CC2D1B, DDX60L, CSNK2A2, CCNYL1, CENPP, COBL, AK2, CHORDC1, MIR1915HG, BECN1, ATP7A, ADGRL4, ALDH6A1, GPAT3, CYB5A, CLK2, COX7B, CCNE2, BZW2, BCL3,
AKAP8, COL21A1, CNPPD1, ACTG1, ARHGEF10, ANKHD1, ASXL2, DCDC2B, CYP39A1, ACSL4, CUL7, CCDC7, CHLSN, CMBL, ATP6V1F, CAPZA2, ACTR1A, CIDEA, C3orf36, B3GLCT, B4GALT2, C21orf91, ACYP1, CELF1, CTBS,
ACSS2, CHD3, CLEC2D, CLYBL, AGXT2, APC2, APOBEC3B, CRIM1, C11orf24, CTTNBP2NL, DGKH, DMAC2, ARHGAP17, AIDA, CRK, ALAS1, AP3D1, AKR1C4, ACOT12, ODR4, DCAF6, BMS1, ATP5MF-PTCD1, NKAPD1, ATP11B,
ANKRD11, APBA3, CBFA2T2, CRYGN, CAMSAP1, ANKRD22, CLIC4, AP4E1, B3GNT4, CMPK2, ANGPT1, ATG3, C1orf122, CLMB, C21orf58, CEP164, APOOL, B4GALT1, DDRGK1, COX11, ADHFE1, CLTB, CMPK1, BDKRB1, CAMKK2,
CHML, C14orf93, COMMD4, BTBD3, CEP290, CCDC198, CPS1, AAAS, CD163, CHD4, ATP5MF, BNC1, CRIP2, ABCC4, ATN1, DDX39B, ASH1L, APOA5, BLOC1S5, B2M, CRLS1, API5, DDX6, ANKRD1, CLEC2B,
IFT38, CLEC12B, CDKN2AIP, B4GALT7, ARF6, CES2, ARL8A, ADAM30, DHRS4L1, ACTR3B, DCTN6, CDH2, C1orf174, CEP57, AMPD3, BCKDHB, CSAD, APOBEC1, EPCIP-AS1, ABI1, ARIH1, CCS, APMAP, CCDC39, CYP1B1,
BACE1, CTBP1, ALKBH7, CNN2, AKT2, FIRRM, ATP6V1G2, ARCN1, CDCA7L, ASS1, CPSF2, BATF2, CALR, CHMP5, BTD, LCOR, CARS2, CLPTM1, DBI, BLMH, CERS5, HROB, CCDC186, C1RL, CDK11A,
CASP14, COQ5, C9orf43, COMMD3, C11orf65, DAPK3, ASPHD2, DDX19A, AMIGO1, ARPC3, CNOT4, DDIT3, DAW1, BICD2, ART4, CST6, COG8, BTN2A3P, CLPP, ALDH9A1, CSTF2, CCDC117, CYB5D1, CEP68, COPA,
CCT2, C18orf32, CHERP, ADNP2, ARHGAP23, COL16A1, AFMID, DDX20, ANKS1B, C1RL-AS1, ANGPTL5, DFFB, BSN, CMIP, ABHD11, CFL1P1, BFSP1, CIRSR, CA13, ARL11, ASNS, CRCP, CBX2, ILRUN, CLEC9A,
DDX27, BRCA1, CAHM, DORIP1, CLCA1, COL7A1, ARMH3, CCNT1, CTSA, C2CD3, B3GALNT1, ASB7, BCL2L13, ARID3A, B4GALT5, BRWD3, ATXN7L3B, ACP3, SVBP, CCL5, ATG101, BBOX1, COMT, CNN3, CCAR2,
CCDC78, B3GNT1, CEP120, ZNG1A, CASP9, STUM, CYBC1, CYSRT1, APLF, COL6A5, CEP104, BRPF1, ARV1, AP4S1, BLCAP, CD276, LRTM3, ATG13, BSDC1, CPN2, ALDOA, CDCP2, VPS50, ARL6IP6, CHRNA9,
BAZ1A, ARIH2OS, PRXL2C, B3GNT3, NAXD, C20orf202, BCAR3, CHP1, CRCT1, AIRIM, CERS2, CNP, CASP10, DCAF12, CDC73, CPED1, ALDH16A1, CALD1, ATP6V1H, DHX29, CENPE, ASB6, ARRDC1-AS1, BABAM2, ATP6V0C,
DACT2, CLDN1, ADAMTS17, CANT1, ARRB2, CARD18, CCL1, AQP9, CARD8, CLDN17, BICDL1, AJUBA, DDX10, CATSPERB, CCDC38, ABCA6, CDC42BPB, ARL5B, AGAP2, CNOT11, HDHD5-AS1, CSRP2, RUSF1, SHLD1, CAPZA1,
MIX23, ATF6, CHD6, ANP32A, AHNAK, ARFRP1, ACSS3, ARMC1, DDX25, DECR2, WDCP, CPT2, CDT1, CNOT8, CHST15, DAP, ADSL, CYTH3, DDIT4, BBS4, ADAT3, ALOX15B, CREB3L2, CAP2, CEACAM1,
CD2BP2, ATP7B, COL17A1, ATOX1, CPA3, ASAH1, CARS1, CEBPZ, CCDC112, CCNG1, ATF7IP, CDH3, C17orf67, C1orf216, ARHGEF17, AADAT, CFAP97D1, C14orf119, ARHGAP22, CCT8, CXCL17, BEND6, C17orf58, ADAMTS15, CD1D,
ADRM1, SPRING1, ATP6AP2, CYP51A1, CDC5L, CFAP52, CFAP65, CDKL4, ADA, BRWD1-AS1, ART1, CCR1, ALKBH8, BCAM, BBS1, ANG, ANKHD1-EIF4EBP3, BLOC1S1-RDH5, BCKDHA, CA12, BASP1, AAK1, CD320, AXDND1, ALG6,
CCDC24, CAMKK1, ARPP19, C3AR1, CHCHD4, CDYL, AKR1B10, CREM, BLOC1S1, ABHD18, ABCG1, CSF3, COQ7, DGLUCY, ACAA2, COX6C, VMA22, CITED4, CEP76, BMPR1B, CIMIP5, ABHD14B, CHRNB1, CMTM2, CLEC4C,
ASTE1, ACTBL2, CAPNS1, C2CD4A, CYB561D1, C4orf36, COX7A2, CTNNB1, DESI1, CFAP43, AMZ2P1, ADAMTS9, ACVR1, ADGRG6, ZFTA, CDCA2, CCDC51, TIMM29, DDX18, ATMIN, ADARB2, CDK12, DEFB132, DCAF17, BAK1,
ASXL1, TEDC1, CNTN3, ATP6V1A, CAV1, ADGRL1, AMTN, BMPR2, CCNK, BLOC1S6, BAP1, AVEN, ACP1, CMTM4, CTNNA1, BMAL2, ACBD7, PCOTH, CCDC18, ACTR1B, EOLA2, AATF, ARHGAP5, CIDEB, C10orf90,
DEMA1, CEP63, ASPN, ATP5PO, DEFB4B, ADAMTS4, BLVRB, CCDC9, SELENOH, ACOX2, ARHGDIA, C4BPA, APH1B, ADI1, ARMC8, GOLM2, ACTL6A, CHD1L, CAMK2D, C2orf68, ARFGEF1, ALKBH4, B3GALNT2, ACIN1, ANAPC13,
CPEB2, CHAC2, ARID5B, ANKRD2, ACCS, AGR2, AP3B1, CLPB, COL6A1, ATP6V1E1, CXXC1P1, ARF4, CPNE1, RAB5IF, ANKH, NAXE, C11orf40, ARRDC1, CDK5, AK7, C5orf15, CHI3L1, CNGB3, ANK2, CENPH,
CDRT15P3, BDH2, BOLA1, ALG5, C5orf63, DEPDC1, CRYL1, ANKRD54, CEP70, CLCN7, CTR9, VSIR, AARS1, CHRNA6, CCSER1, BICD1, CXADR, ATP5PB, CIMAP2, ATG12, CFAP418, CPOX, CLCN3, CASP4, ADORA1,
CWC27, ANKRD13C, CH25H, CFAP276, FERRY3, ANKRD42, DBIL5P, BTG1, C1QTNF6, BPGM, ADAMTSL3, FAAP20, BYSL, BMF, DCPS, ARPC1A, CD38, CCDC90B, CNKSR3, ALS2, CUL4A, ABCC10, BTRC, BET1, DECR1,
BRI3BP, BATF, DGKE, BBIP1, CNOT6, BCL2A1, AKAP17A, ALKBH6, AMD1, AGA, ADAM10, ADK, BRD4, DCTPP1, CEP44, ARMCX5, ARID3B, AGBL3, CUL3, LINC02872, AEBP1, ADCK5, ASAP1, CDC7, C10orf88,
AGTPBP1, COQ3, CENPC, CHEK1, CDC37, AKAP13, CTIF, ACO2, ANAPC16, ASF1B, ERG28, HIKESHI, CYFIP1, BCRP2, CEP112, ARHGEF11, ACAP2, ADGRA3, CDK5RAP2, DBT, CTDSPL2, C5AR2, CNRIP1, FSAF1, BRS3,
COG5, CLIP1, CDC45, BLZF1, ADISSP, ANKS3, CARHSP1, ATRIP, SMIM29, CDS1, ATP5F1D, DCLK2, DEPDC4, CREBZF, LINC03040, CTAGE7P, AAA1, TRIR, ATF7IP2, CDK2AP2, ADAM15, DCTN5, DAGLB, BCR, PGCKA1,
CORO1C, DCAF10, ARHGAP1, ALKBH5, ASCC1, CDS2, ARHGAP5-AS1, CCND1, CCDC59, CCT6A2P, CWC22, COX17, C11orf86, AKAP4, SGF29, ABCA2, ASPHD1, ARL6, ANGEL2, ACMSD, A4GALT, CHDH, CHN1, BARX2, CUEDC2,
ATXN2L, ATP9B, C8orf82, CFAP20, CDCA8, ALOX12P2, ASL, APPBP2, C9orf85, CASP2, CNOT3, ACE, ADAMTS6, CCNO, CWC15, BMS1P4, AHSA2P, DDX1, CHTOP, DNAAF19, AAGAB, CNTNAP1, CHMP3, CBLN3, ADAM17,
C20orf144, ODAD3, CDKL1, CHMP1B, CFI, ARRDC4, CCDC167, AK9, CSGALNACT1, CCDC87, DEDD2, CDADC1, CAMSAP2, CFAP68, ADAMTS12, COQ8B, ARPC1B, BORCS6, CBX1, BAG3, ARL1, CATSPERT, CCNB2, ABCC2, AKR1C1,
ANKRD16, C3orf49, INTS6L, ABCB8, CYCS, CDK7, CPD, TLE5, DDX56, ARID4B, C16orf46, CXCL16, BRF2, CLCA4, VPS35L, ATL1, GSDME, ABHD3, C1orf226, CYP7B1, B9D2, AAMDC, ARPC4-TTLL3, CDCP1, MIR646HG,
DENND1A, ACADM, ATP11A, SAMTOR, BROX, CDKN2C, C19orf48P, ATF2, CDC37L1, CLK4, ARID5A, CSTB, CCNJ, C22orf46P, BTBD1, CDC20, ADRB2, DHDH, DFFA, COA5, DDX49, COTL1, DDB2, DCAKD, CSNK1G2,
CEMIP, BST2, CWF19L2, ADCY8, B9D1, ANAPC4, PJVK, AAMP, CHTF8, CBX8, CARD6, B3GAT3, COPS7A, COA8, CDK9, ACTL10, A2M, ANXA11, ADM, ARFIP1, ANGPTL2, ADAT1, CD164, ARL6IP5, ALDH18A1,
CPB2, BIRC3, ALG10, BRD8, C1orf53, BLOC1S2, ARRDC3, CMTM6, CCDC148, DARS2, DHFR2, ACTR3, COQ9, ADM2, ATF1, ARAF, AP1G2, CEP350, ADD2, BANF1, ACYP2, B3GALT4, CLCN2, CALM2, CYP4F11,
ANAPC15, ARFGAP3, CNNM3, C4orf33, ANLN, COX20, CGN, CCDC88C, DDX11, DDA1, ASPSCR1, C9orf72, CLIP4, DDX19B, ACER3, ANKMY2, C1QTNF2, BTBD10, CKLF-CMTM1, C1orf74, ALG13, COMMD1, EOLA1, BET1L, CALCRL,
ATG2B, CCDC92, DEFB112, CYBRD1, BCAP29, CLIC2, AGL, AP4B1, DHRS7, DCUN1D3, CHPT1, CLEC16A, CDCA5, CTSB, RTRAF, CBR4, ARHGAP24, ARPIN-AP3S2, CA5BP1, ARHGEF38, ARPC5, ASCC2, CBX4, BAZ2B, AHNAK2,
C5orf24, ATM, C1QTNF1, AZIN1, ASB9P1, ACADS, CKAP4, ATP1A1, DHCR7, CTSE, MICOS13, RPP38-DT, AIFM1, CNPY3, ACTR2, CCNC, COIL, CCDC3, BUB3, ATP5PD, CD151, ABHD10, CHRNE, CASP6, CPEB3,
CLOCK, ACVR2A, C3orf52, DNAAF8, CRYZL1, CTF1, COLCA1, COPS2, ATP5MC1, GATD3, DDIAS, ABCE1, AP4M1, CENPK, CENPT, SPACDR, CCDC85B, ATP5MC2, ABCF3, MTRFR, CNIH1, CYB5R1, CCNP, ATIC, ATP5PF,
CHSY1, DET1, GPAT4, ANKS1A, ASCC3, CNOT7, AK1, BBOF1, BCO1, CFH, C11orf91, MAPDA, CEP170, AP2S1, COX16, GRK3, CDH1, CRADD, BACE2, RLIG1, ATP5F1C, ATP6V0A1, ATG2A, TEDC2, CDC42,
ATP13A1, DDX23, CIITA, CRYZ, ABTB2, ATL2, FAM241A, ACE2, CSN1S2BP, CRYGC, AKAP8L, BTN3A2, CKAP2, BRD3, CALCOCO1, ZFTRAF1, CAGE1, AKR1D1, C21orf91-OT1, FAAP100, BMP5, COX8A, BOD1L1, GET3, CDV3,
CHUK, BCCIP, BTBD19, CBL, CDC25A, RIMOC1, ANO3, CHURC1-FNTB, HDIP1, CLEC4E, CEACAM18, CD55, CENPO, CEP152, AGBL5, CYLD, COPS3, CAPN14, CTU1, ADCY4, BUD13, AHSA1, ATG4A, ANP32E, CCDC102B,
ATP6V0D1, ALDH1L1, ABCA5, ABHD17B, RHEX, CLDN8, CAB39, ATP5MC3, DNAI7, CDC42EP1, CNST, ARIH2, CCM2, CUL5, CDC42BPG, CIPC, CCDC80, ABLIM1, ANKRD28, CINP, CRTC2, CRYM, ATAD5, CTBP1-DT, CRYBG2,
AP5S1, DHPS, BARD1, CABIN1, ABCF2, CFAP184, ADAMTS14, MYG1, ATAD2, DGUOK, CMSS1, CLPX, ARHGAP11B, C11ORF48, CREB5, DCAF16, CLNS1A, KYAT3, ARL14EP, ATP11C, CSNK2A1, DAPL1, CDK5RAP3, COQ10B, ACTN1,
CUTC, ARAP1, ANXA1, CECR2, CTDSP1, BZW1, C1QTNF7, BAG5, CDR2L, CENPS-CORT, LINC02210, CCDC6, DDX46, CAPN8, CS, AFAP1L1, ZNF22-AS1, BUB1, AURKB, CBLC, CALB2, CYTH4, CYP2J2, ACOT8, TMEM267,
CSRNP1, CCDC91, CYB561, CLIC3, CLGN, DCP1A, ATP8A1, CCER1, CLCF1, CCDC12, BDP1, COX10, CFAP299, COX6A2, AKT3, ADAMTS9-AS2, CDKAL1, ARHGAP10, CCDC138, CAMLG, CASP8AP2, CD14, BCL11A, CSDE1, C6orf141,
CCNG2, CARD16, CCDC73, CDC40, DCAF8, ARHGAP32, CLASP2, DCLRE1A, ARL4A, C8orf44-SGK3, DRC12, CCNL2, CCR5, ADGRF3, APBB2, CRYBG1, CLASP1, BNIP3L, CCDC86, PEX39, CLDN12, ASB16-AS1, BAX, ACTMAP, CYSTM1,
ACAD11, ARMC9, AP3M1, CRTAP, CLTCL1, CAAP1, ATP5ME, ALDH7A1, CNTNAP3B, DCTN4, CCT3, AHI1, BDKRB2, CPVL, ANO8, COL1A2, AMOTL1, DCTD, CYC1, CHCHD2, BACC1, CAPRIN1, DMAC2L, AMY2B, AVPR1A,
BCL2L2, ZC3H11D, ARMC12, COG7, ARMC6, ARID1B, CDK2, ANKRD24, COMMD9, ANGPTL4, ASIP, AXL, ATP8B3, C6orf62, BCL7B, CNOT6L, CREB3L4, JHY, CGGBP1, ANP32B, C19orf33, CYB5R5, CBR3, DCAF5, CANX,
AURKA, CCDC146, STMP1, DELEC1, POLR1G, CCNT2, CGRRF1, BRAF, AXIN2, CIRBP, APOL2, ARHGEF12, BRINP3, CMAHP, C1orf21, CCP110, CES5A, CAPN10, ADAM9, COL18A1, APIP, CHIC2, COA1, TRMO, CDC42BPA,
CTDNEP1, COG1, CKS2, ARHGAP19, CD300E, CD63, CARF, CYP3A43, ANKRD31, CKS1B, DERL1, DHRS7C, BLOC1S5-TXNDC5, ABL1, CCNF, CDK6, AGO2, CLMP, CBX6, CYP20A1, CHD1, RTL10, DCPH1, C11orf42, ABCA11P,
AKR1B15, CUL1, ATP6V1G1, CTSO, AQP3, CAPN1, BAZ2A, RIGI, DCTN1, DCT, CERT1, ARMC10, CACNB2, CDH16, AIMP2, DCTN2, ANKRD37, CHMP4A, CASZ1, BUD31, DESI2, DHCR24, ACRV1, CALM1, ABCD4,
ANTXR2, AAR2, ARL5A, ANO6, CCT4, RNF32-DT, BRWD1, MTRES1, CDPF1, AIFM2, ADGRE5, ASB5, CCDC32, BBLN, C5AR1, AIG1, ASNSD1, DENR, CDK17, CDC123, C2orf69, AHCYL1, TOP6BL, COA6, ARHGAP19-SLIT1,
CLUH, CSNK1E, CETN3, CFLAR, COL8A1, RIOX1, ESS2, DDB1, ACO1, ATP5MJ, CD3G, C19orf53, ABCC1, APOL6, ASF1A, LTAP1, ABCA10, ATF4, KNL1, DHRS3, AVPR2, DCTN3, COMTD1, CLLU1, HAPSTR1,
AHCTF1, ABCA15P, ANKRD13A, ALG3, CXCL1, ATP5MG, CEMP1, CHMP2B, BTAF1, CEP162, DBP, CLDN2, CCDC13, DDX50, CKLF, C6orf132, CNTN1, CBX3, C1QBP, BRI3, CNEP1R1, BATF3, ARHGEF26-AS1, ALG14, APOL1,
AP1G1, B4GALT6, ASB8, BFAR, BORA, DERL2, CIB2, CTBP2, CXCL2, ATP2B4, FAAP24, CYB5B, DCK, B3GALT6, DEK, CEP89, AP3S1, CYP7A1, CDK19, ANKRD46, ADAMTS16, AMIGO2, BAG4, CIDECP1, ASRGL1,
CLDN25, LINC02914, BAZ1B, RBIS, COX5B, AKIRIN1, CHST11, CEP295, CSN1S1, AMPD2, COL14A1, ANKRD49, ANXA2, AK8, C2orf42, CRKL, CHD7, ANKRD36, MRNIP, CDC25C, CHRAC1, CSF1R, CISH, AP3M2, DAPP1,
CFLAR-AS1, AGTRAP, DARS1, C19orf12, CRISP3, CATSPERG, CAPS2, BCO2, ASPM, BRK1, BCL2L2-PABPN1, C1orf198, BSN-DT, CDK5RAP1, ANAPC10, CRY1, CDK13, ALKBH2, CCL20, C3orf18, C11orf58, ADNP, NCBP3, ATP8B2, APOBEC3C,
DEF6, COG3, CD34, CALU, CDC27, AMZ2, MTNAP1, SPMIP3, CNTNAP4, BIN3, DAB2IP, CRABP2, AP3B2, CCDC169, BCHE, ANKIB1, CAV2, BAIAP2L1, AGFG2, YJU2, CRLF3, C3, C1orf146, CAPRIN2, REX1BD,
ABCA12, DDX28, ALG11, CHSY3, C11orf71, CNOT10, BBS10, ABR, AHR, ANKRD39, ACTA2, CRYBB2, CHEK2, CCDC71, CHMP4C, DENND6A, ACOX1, DENND2C, CTSS, CITED2, CCDC71L, ARGLU1, ACTR6, CLCN4, DGCR6L,
DEDD, DDX31, ACAD9, CXCR1, C6orf52, CASC3, ARHGAP18, AGPAT4, BEND3, CPEB4, BIRC2, BANP, ASAP2, COX18, COX14, AFF4, CD58, ADAM28, APOM, CFL1, AUNIP, C12orf71, AGAP11, DCUN1D5, CPAP,
CENPI, BCAS3, NOCT, ACAA1, ATP5F1E, CYB5D2, BICC1, MIA2, RMP64, ARHGAP33, ABCA4, CWC25, AMDHD2, BNIP1, ARHGEF26, C15orf61, ATXN1, CENPQ, CELSR3, AKAP7, CIC, ANKRD40, APC, ABHD4, SPMIP5,
AKTIP, ALG2, CYB5R4, ARL6IP1, BTF3, ADPRS, ATP6AP1, ATP1A2, ALOXE3, C9orf163, FLACC1, CAMKMT, CCDC174, AURKAIP1, CYP4V2, ANKRD50, LINC02909, CAPN2, CNOT1, CLHC1, C15orf40, CLSTN1, CFAP36, CROT, CLRN2,
CHMP6, C1GALT1C1, CDK15, ACOT1, CFL2, COASY, BMPR1A, MCUB, DHRS12, C1S, COX7C, BIN1, BRMS1, BABAM1, DDX60, CDK5R1, ABCA17P, CASP8, AP5M1, ALCAM, CCDC126, ACVR1B, ARL2BP, ACOX3, BHLHA9,
AIMP1, ACTB, ATXN1L, PRMT2IP, COPS7B, HPF1, CDC26, C12orf57, COL13A1, AMN1, BCL6, CHURC1, CEP57L1, BCL2L12, APPL1, CUTA, CPSF3, ABI3BP, CHD8, ANAPC7, ATXN3, C12orf60, CDNF, CYB561A3, AMDHD1,
AJM1, CTNNBIP1, CENATAC, CBX5, BTG3, BCL10, CHAF1A, CTH, CAMP, ADAMTS3, CCDC107, WASHC3, CCNL1, CLPSL1, CXCL8, ATF3, CCNB1, CCDC40, COG4, DCDC1, ATP1B3, CHST3, CDC42SE2, BTG2, BRIX1,
ABCA7, ABHD13, CSTF1, CSMD3, CSTPP1, DAG1, CLUHP3, BHLHE41, TMEM273, CA5B, CELF2, CD274, DEAF1, CSNK1A1, CHCHD7, CYP3A7, ARHGAP21, ANKRD33, LINC02870, BNIP2, COX6B2, APOA1, CADM3, BBS7, ARSB,
ALS2CL, ABRACL, COMMD2, CEP85L, DDX39A, CST3, ARMH1, CREG1, ARPC4, AP1AR, C1D, CEP192, CENPA, CCDC150, CEBPD, ABHD2, CASC2, CAB39L, DCLRE1B, APBB3, CREBRF, BLOC1S3, ABHD14A-ACY1, CISD1, C7orf25,
ADGRG3, AKT1S1, ATP6V0E1, CNTROB, CFAP97, ABCA3, CCNA2, CAPN15, ANXA3, AKAP11, CCNI, CMTR2, CSRP1, ABHD17C, C16orf95, ALDH1L2, DEGS1, CLN5, CLN8, DENND3, C20orf96, ARID1A, CXXC1, BTN2A1, C5orf46,
COPS5, ABHD5, CCT7, CDK8, CIMIP6, ARFIP2, CCDC180, CXCL3, BACH1, ATP6V0E2, FMC1, APTX, AP3S2, BHLHE40, CISD2, AP1S2, C8orf58, ATP6V1C2, ARL14, ALDH3A2, CMC1, COMMD10, BPIFA2, ANKRD13D, CCR10,
KPLCE, DALRD3, CCDC50, ARSD, ACADVL, COQ8A, COL4A1, CFAP96, CIB1, APEX1, ARHGEF1, ANAPC2, CPSF1, C6orf89, CALM3, CUL2, ACSM3, ALPK1, ARHGAP9, DCAF11, APRT, ADAT2, CEP126, ATP6V1B2, ACBD5,
CENPL, CHCHD3, ABT1, ASAH2B, DENND1B, AMOTL2, C20orf141, CIAPIN1, UQCC6, BBX, APEH, DCAF4, CDC42EP4, ATE1, ARPP21, ADPRM, CFAP298, C4orf51, CD164L2, COPE, CHIC1, BTBD7, DDX59, DDI2, ABHD14A,
ARF1, GON7, ATG9A, COPB2, AMMECR1L, CLK1, C22orf39, ATP6V1D, ATXN7, CCAR1, YJU2B, ATL3, C8orf44, BAG1, CREB1, BCDIN3D, ARL8B, AKAP9, CLEC5A, ADGRG1, CBLB, CPPED1, CACHD1, ATF5, S1PR3,
C17orf100, ACY3, BRPF3, DHX15, COX15, ARPIN, INTS13, DAAM1, SPACA9, AFF1, ATP6V1C1, DHTKD1, CCDC15, CCDC47, ABCD3, CCDC14, ACER2, AGPAT1, ARPC5L, CLASRP, ASGR1, BRIP1, ANKRA2, AFTPH, ARF3,
CLTA, CPT1A, CAST, CSTF2T, BRD7, DCLRE1C, ADGRF1, CYREN, CENPN, BSCL2, AMT, AASDH, CCNH, CDK1, EMSY, ANKEF1, ANKZF1, CNIH4, CEP97, CDCA7, AVPI1, DDX17, DANCR, APLP2, CALCOCO2,
ZNG1C, AK4, DBF4, C15orf62, AHCYL2, ATP10D, DDX5, C8orf74, AUP1, DCP2, BOP1, CSPP1, COPZ1, CTNND1, TMEM250, CEP250, CAPS, BIRC6, BTBD8, DEXI, AVL9, ABLIM3, DCAF13, CSK, COX5A,
CACNA1I, CDK11B, AMER1, BTBD9, AKR1B1, AARSD1, ASPH, CLCA2, CENPS, CERS6, CYB561D2, CTSD, LINC03042, DGCR8, APPL2, ANKRD13B, AGRN, ARAP2, CYTH2, KICS2, B3GNT5, COX7A2L, ACLY, AKAP1, CXorf66,
ADH4, BAD, CAMTA1, CLDND1, BMP2K, ACVRL1, CPS1-IT1, DDAH1, CCPG1, CYP46A1, ARID4A, ATR, BSG, C3orf38, COQ6, CASP1, AP2B1, ANTXRL, C22orf23, CDIN1, COA7, CADPS2, CEP135, BRMS1L, BMP10,
CNPY2, DDX52, B3GNT6, BRD9, CEBPB, ABCA13, BICDL3P, CHD2, AP5Z1, CPA4, CDON, DBF4B, CEP19, AGO3, CALCB, ATP6V0A2, CD82, CAPNS2, C19orf73, ARHGDIB, CLSPN, ARSI, CCND3, C1orf116, CCDC25,
BMI1, UTP4, CEP95, ANXA2R, CREBL2, CRBN, CHCHD5, ANXA4, ACSL3, C2CD4C, ATAD1, ASB9, ADAR, CNDP2, CDH13, AK3, ALKBH3, CDKN1A, CCDC97, CUEDC1, CTTN, ARL16, BCL2L11, CHM, CLDN7,
DERA, CIRBP-AS1, ADRA1A, CACYBP, AASDHPPT, CNPY4, ARHGAP27, CTNNAL1, ADPGK, CATSPERD, CHAF1B, C19orf25, AKIRIN2, AKR1C3, CORO6, CARD19, DNAAF9, ADGRE2, BTC, CCT6A, ALG8, ATG4C, MAIP1, CDIPT, DGKA,
ACBD6, IFTAP, CCDC149, ABCB9, CCDC169-SOHLH2, ACTRT3, ABCB6, ATP6V1G3, ADSS2, CENPF, ACBD3, CORO2A, PAXX, C2orf15, COMMD3-BMI1, CFAP69, BPNT1, C4orf46, AP2A1, COL4A2, BCLAF1, BCL9L, CCDC163, ALKBH1, CPNE8,
INTS15, DAO, CDK4, COPS8, CTSC, AEN, AGGF1, C5orf34, CCDC61, CCDC28A, AP2M1, C18ORF21, AHCY, C1R, COL26A1, CSRP3, CREB3, ARL13B, CCDC124, CARD17P, APOE, CSF1, CWF19L1, ANXA7, CCT5,
ADH5, BOD1, BCOR, DDX55, CABLES2, SPATA31G1, ACOT9, CCDC63, DENND4A, LINC02693, CCN1, APOLD1, METTL26, APOBEC3A, CLTC, CCDC43, ACACA, ANAPC5, CSTA, ALOX5AP, APAF1, ATP2C1, CFAP119, CHMP4B, CKAP5,
ADGRL2, ATAD2B, ARMCX5-GPRASP2, CSTF3, CMC2, CCDC9B, DDX21, ODAPH, BTF3L4, DENND5B, APOC1P1, ODAD1, CAP1, ATG14
